membrane fusion
Aspergillus nidulans FGSC A4, Gene Ontology annotations

The membrane organization process that joins two lipid bilayers to form a single membrane.

Identifier: GO:0061025
Synonyms: cellular membrane fusion
Parent terms: is a membrane organization
Child terms with annotated genes: organelle membrane fusion (23)
Aspect: biological process
Evidence codes: IBA biological aspect of ancestor; IEA electronic annotation

Genes annotated directly (4):
- ANIA_06047 (putative SNARE protein (Ufe1)): involved in, IEA
- ANIA_02169 (syntaxin family protein): involved in, IEA
- ANIA_00650 (uncharacterized protein): involved in, IEA
- ANIA_00706 (protein usoA): involved in, IBA

Further genes annotated to more specific terms (21):
- ANIA_00244 (CORVET complex membrane-binding subunit VPS8)
- ANIA_00571 (uncharacterized protein)
- ANIA_00763 (protein vps3)
- ANIA_01229 (putative vesicle transport v-SNARE protein Gos1)
- ANIA_01771 (putative nuclear membrane fusion protein Kar5)
- ANIA_01973 (v-SNARE protein VTI1)
- ANIA_02419 (putative plasma membrane SNARE protein (Sec9))
- ANIA_03842 (Rab family GTPase rabB)
- ANIA_04416 (SNAP receptor PEP12)
- ANIA_04551 (uncharacterized protein)
- ANIA_04876 (protein vps41)
- ANIA_05127 (SNARE domain- containing protein)
- ANIA_05169 (uncharacterized protein)
- ANIA_06531 (protein vps45)
- ANIA_08488 (palmitoyltransferase YKT6)
- ANIA_08769 (SNAP receptor SNC2)
- ANIA_09526 (t-SNARE syntaxin)
- ANIA_10878 (transporter YIP1)
- sey1 (dynamin-like GTPase SEY1)
- sly1 (syntaxin-binding protein)
- tlgB (syntaxin-like protein tlgB)
